# MP_ABNORMAL_SKIN_DEVELOPMENT

Organism: Mus musculus
Source: MSigDB 2026.2.Mm, Mammalian Phenotype Ontology

anomaly in the formation of the membranous protective covering of the body

Members (19):
- Abca12 (ATP-binding cassette, sub-family A member 12)
- Abhd5 (abhydrolase domain containing 5)
- Acer1 (alkaline ceramidase 1)
- Aldh3a2 (aldehyde dehydrogenase family 3, subfamily A2)
- Cers3 (ceramide synthase 3)
- Crim1 (cysteine rich transmembrane BMP regulator 1)
- Fras1 (Fraser extracellular matrix complex subunit 1)
- Frem2 (Fras1 related extracellular matrix protein 2)
- Irf6 (interferon regulatory factor 6)
- Lgr4 (leucine-rich repeat-containing G protein-coupled receptor 4)
- Mir205 (microRNA 205)
- Nin (ninein)
- Pdgfra (platelet derived growth factor receptor, alpha polypeptide)
- Pnpla1 (patatin-like phospholipase domain containing 1)
- Tcf15 (transcription factor 15)
- Tgm3 (transglutaminase 3, E polypeptide)
- Trp63 (transformation related protein 63)
- Vdr (vitamin D (1,25-dihydroxyvitamin D3) receptor)
- Zfp750 (zinc finger protein 750)

Exact source: MP:0003941
